# Maturity onset diabetes mellitus in young

Organism: Homo sapiens
Source: DisGeNET, curated associations
Class: Disease or Syndrome

Associated genes (14):
- INS (insulin): score 0.90; GENOMICS_ENGLAND, ORPHANET; 1 papers
- PDX1 (pancreatic and duodenal homeobox 1): score 0.90; GENOMICS_ENGLAND, ORPHANET; 2 papers
- GCK (glucokinase): score 0.70; GENOMICS_ENGLAND, ORPHANET; 2 papers
- HNF4A (hepatocyte nuclear factor 4 alpha): score 0.70; GENOMICS_ENGLAND, ORPHANET; 2 papers
- NEUROD1 (neuronal differentiation 1): score 0.70; GENOMICS_ENGLAND, ORPHANET; 4 papers
- HNF1A (HNF1 homeobox A): score 0.70; GENOMICS_ENGLAND, ORPHANET; 2 papers
- KCNJ11 (potassium inwardly rectifying channel subfamily J member 11): score 0.66; GENOMICS_ENGLAND, ORPHANET; 1 papers
- PAX4 (paired box 4): score 0.66; GENOMICS_ENGLAND, ORPHANET; 4 papers
- BLK (BLK proto-oncogene, Src family tyrosine kinase): score 0.62; GENOMICS_ENGLAND, ORPHANET; 1 papers
- KLF11 (KLF transcription factor 11): score 0.62; GENOMICS_ENGLAND, ORPHANET; 1 papers
- HNF1B (HNF1 homeobox B): score 0.50; GENOMICS_ENGLAND; 0 papers
- CEL (carboxyl ester lipase): score 0.45; ORPHANET; 1 papers
- APPL1 (adaptor protein, phosphotyrosine interacting with PH domain and leucine zipper 1): score 0.41; ORPHANET; 1 papers
- ABCC8 (ATP binding cassette subfamily C member 8): score 0.34; ORPHANET; 1 papers

UMLS: C0342276
